# PMC7668098-pnas.2011884117.sd12.xlsx-upregulated DE genes-Glu RNA Ch-up-DE Genes

Organism: Homo sapiens
Source: Enrichr library Rummagene signatures
Set type: gene sets mined from supplementary tables of open-access papers
Resource: https://rummagene.com/

Labelled up (471):
CAMK1G, PPARGC1A, IK, SLITRK4, CIB2, YWHAG, NNAT, CTSZ, SLBP, CPLANE2, NDUFB5, B4GAT1, DDX49, SEPTIN7, GHITM, AOX1, MRPS27, WBP2, ARF1, FAM107A, RIBC2, EMX1, HMCES, SCART1, GSTO1,
SUMO2, TEX14, SNX12, HPCAL4, SERP2, BDH2, CNOT8, UROC1, MYL12A, GMFB, CALN1, WASF3, VSTM2A, NDUFAF5, PPP1CC, SUB1, SNAPC5, HSF2BP, PTMA, RAB10, TSPYL4, MYO1E, SEPTIN10, RTL8C, SNCB,
ATP2A3, YWHAZ, SOWAHA, CLCN1, ACRBP, SMIM10L2A, EIF5AL1, IFNGR2, PPP2CA, TMBIM6, LRRC3, TRIM52, ZCCHC12, MAP1B, NOMO2, FAP, NAP1L2, DZIP1L, PKNOX1, EIF4A3, OCM2, ABTB2, PPP3CA, MAOB, SYT17,
SCNN1A, IFIH1, CKS2, SARDH, APOB, PXN, XKR9, RRN3P2, TGM3, SPAG7, DBP, SYCP2L, CANX, KIF3C, SPAG17, UBE2I, ALDH1B1, MYO15B, CNDP2, PTMS, ZCCHC18, COL14A1, GNG3, CREBL2, USP27X,
MAPK1, SEM1, CATSPERT, TCEAL5, FLNC, SNX3, RCAN1, GLDN, TAGLN3, CBX1, CACUL1, EIF5A, EDIL3, TUNAR, IRF2BP1, NUDT4, COPS7A, PSMD10, BEX2, ATP6AP1, ATP6V1C2, MYH7B, TAF7, MCHR1, BEX3,
CHRM1, RTN4, SIRPG, ZSWIM9, PRELID1, RAB3C, MAP3K20, TNS3, IQGAP2, CDH13, CPNE7, IER5, TSR2, WDR82, MDH2, RCAN2, BEX1, NES, NR5A1, PPL, VMA21, POMC, LSP1, EPHX1, NOMO3,
SFRP1, ALDH1L1, SIRPB1, SRP14, RSPO1, DLEC1, UBL5, RAB11B, GOLGA7B, HPRT1, CSTB, CHGA, EPB41L4A, MKRN2OS, MRFAP1, PDXP, ST6GALNAC3, SNAP25, RAB1C, KCNJ3, ZNF365, HS2ST1, POMP, RNF34, CCDC6,
NDE1, ASS1, PEG10, FNIP2, EID1, TPRG1L, GLT1D1, NDUFS6, NOD1, EIF3CL, DRD2, ID2, IL17RC, PPP1R9B, RAB40B, FGF13, DKK2, AHSA1, PCBP1, DSTN, HTATSF1, CHMP4B, CHN1, GPC5, GANC,
ARHGAP19, ADGRE5, ARHGAP24, RBM27, SCOC, RAB1B, PGK1, HYOU1, TBL1X, SCNN1G, ASAH2, NOL3, SPRY3, TMX4, KIF11, ING5, PLCXD1, GPHRA, PCMT1, PGM5, RAB1A, SEPTIN3, MAPK8IP2, LRRC23, BCAP31,
SYT2, GPRIN3, PNMA8A, KCTD2, BRD9, RET, SYK, GLUL, NDFIP1, H1-0, ITGA8, LRIG2, SPRYD3, PFKP, CALM2, TMEM47, GNG2, ARHGAP35, PSMB3, KHK, STK32A, RAB6B, SLA, CASP7, PRDX1,
MAP7D3, RTL8A, NDUFB9, FSIP2, SOX2, TMEM35A, MAPRE3, UBE2R2, TSPAN4, TAF13, TERF2IP, CD300A, CNIH2, EFR3A, PRKCD, MT-ND1, S100A10, ANP32E, SP9, MMEL1, SERPINE1, NREP, VDAC1, TCEAL8, NOMO1,
DNAJC15, PRKAR1A, MORF4L1, LRFN5, H1-4, KLRD1, ARL2BP, BAAT, IFIT1, MAPK6, RAB40A, CHEK1, NAP1L5, CCL4L2, DOCK11, UBL4A, RAD21, BMERB1, GPHRB, TSN, LYSMD2, CCDC150, SORBS3, NUCKS1, DRAXIN,
PTGDR, RNF10, FGFR2, TBL1Y, EIF4B, PGRMC1, PHYHIP, ST8SIA3, B4GALT5, FSTL1, UBE2S, PCSK1N, GSPT2, PAFAH1B2, CCDC110, CCDC32, SMIM10, PEA15, LIN7C, TNN, NCDN, RP1, RNF168, CISD1, RAB40AL,
IFIT1B, EIF1AY, MRFAP1L1, LRRN1, DGUOK, ADGRE2, EIF1AX, NAP1L3, DPYSL2, CLTB, NOG, CD96, FAM181B, LDHB, ABAT, NCBP2, MARCKS, RSPO2, ARL1, SERF2, PTGES3, TMEM50A, UQCR10, ASB2, PRNP,
TMCC1, LMO4, DCT, KANK1, UQCRH, H1-10, NCBP2L, YARS1, TLE5, PINX1, TUBB, THAP11, RAB3A, MAP4, DDAH1, STXBP6, PURA, OTULINL, RRN3, SLC6A13, HSP90AB1, CRYZ, TUSC1, FBLN2, GSK3A,
LIPG, UPK3B, CCDC81, CECR2, OPRK1, BASP1, MYL12B, LCN2, SRPK2, VPS26A, TMEM182, LMO3, CCL4L1, SMIM10L2B, SKP1, PPIF, COG3, VAPB, PFDN2, HSPA1L, HSP90AB3P, MT-CO1, LRRIQ4, THSD4, RTL8B,
PPP1R1B, LIG1, ELMO1, POLD2, FAM50B, FTO, MEGF6, CLEC2D, CCL4, GPM6A, KBTBD11, TUBB4A, RFK, NEFM, SKAP2, ASPA, BRF1, SEC22B, NAALADL1, GSPT1, MEIG1, RNF11, MX1, ATP6V1D, CASQ1,
MX2, RAB32, NSF, VPS25, PDHA1, KLF5, CILP, OCM, FCGBP, CAB39, COTL1, HAGH, SH2B2, DACT1, IDS, WNT5B, LYRM4, EIF3C, KCNA4, LYPD6, RAB21, HOMER2, TUBA1A, GAPDH, CYCS,
CLIP3, LDHA, NPBWR1, YWHAE, ACTB, BIRC3, PYGL, PPP1R1A, DTX2, ITM2C, ARX, PIK3R3, PRLHR, UQCRHL, OAS1, SORT1, CHMP4BP1, TCEAL3, NIBAN1, AXDND1, BBLN

Study: PMC7668098
